Set: macro
Species: Homo sapiens
Database: Harmonizome dataset GeneRIF Biological Term Annotations
Set type: biological term
Association: gene-biological term associations from literature-supported statements describing functions of genes
Measurement: association by literature curation

Genes (9):
AR, ERBB2, HBA1, MACROD1, MACROD2, MACROH2A1, PARP14, PARP15, THBD
